# morphogen activity

Organism: Gallus gallus
Source: Gene Ontology annotations
Aspect: molecular function
Evidence codes: IBA biological aspect of ancestor; IEA electronic annotation; NAS non-traceable author statement

Acts as a trigger for a pattern specification process when present at a specific concentration within a gradient.

Genes annotated directly (3):
- CER1 (cerberus 1, DAN family BMP antagonist): enables, IBA; IEA
- IHH (indian hedgehog): enables, IEA
- SHH (sonic hedgehog): enables, NAS PMID:8269518

Identifier: GO:0016015
Parent terms: is a receptor ligand activity
